early endosome to late endosome transport (GO:0045022)
Rattus norvegicus, miEAA, GO Annotations indirect mature

microRNAs (1):
rno-miR-30a-5p
